Set: layer 3 of AOD cortex
Species: Mus musculus (genes given as human orthologs)
Database: Harmonizome dataset Allen Brain Atlas Adult Mouse Brain Tissue Gene Expression Profiles
Set type: tissue
Association: gene-tissue associations by differential expression of gene across tissues
Measurement: gene expression by in situ hybridization

High expression (983):
SLITRK4, OR10C1, PIBF1, ZNF407, CNGA1, NECTIN1, PDGFC, PDE6B, CYTIP, SYT5, CHST9, ROBO2, TAF12, GOLGA4, OR1L6, PTN, GATC, EMID1, UBE2W, NEIL1, DNAJB9, HNF1A, PEMT, ARHGEF7, ACP7,
GMPR, ETFBKMT, CXorf65, PROM1, KCNA7, OSR2, VSTM2B, YDJC, CCDC122, ACTL7A, RASSF10, PTP4A1, OR10S1, LRATD1, CRTAC1, XKR4, LIPH, ADAM20, ABCC12, CDK18, GASK1B, NDST4, PUM1, ME3, CIDEA,
ARNT2, AFG1L, YWHAE, NGF, TRIM40, CDC42SE1, HNF4G, FGF4, STEAP3, OXTR, POLD3, TMTC3, SHC4, CPNE8, CCN3, TUBD1, TMEM52, HACE1, DLX4, ADAM21, LAS1L, DGKZ, OR4D6, EEF1AKMT2, HIVEP3,
IL1RN, CLEC12B, C1orf52, C1orf162, KDM4C, CHST14, SLC13A2, ZBTB43, OR13J1, ZNF496, BPI, LRR1, LRRC66, ERICH6, REC114, NIPAL2, ABCD1, RASAL2, NPHP1, GPR141, ADAM18, SEPHS1, SIRT1, FAT3, C1QTNF4,
BCL11A, TENM4, FOXRED2, GRIA3, PCSK5, TCHHL1, OSMR, SNUPN, MGME1, CRMP1, SLC11A1, STK40, OR10A2, ZBTB39, LIN54, B3GAT1, KCNIP3, NASP, TNFRSF10A, FAM47A, NFKBID, TBX22, SLC12A1, PRIM1, SNX18,
BRINP2, C5orf46, TCEANC, H1-3, DMAC1, TRIP6, FOXG1, CARF, RNF133, ART3, PNPLA1, NPHS1, FBXO4, IL1A, PDE4A, CASP9, TMA7, CHST6, BLOC1S3, ABCB4, ATM, CDH10, OR8D4, MAB21L3, TBX20,
TMEM217, IL36B, OR1B1, RAB3D, OR52L1, CPB2, SEMA4B, HOXA6, CLRN1, SEMA3A, FBXO34, MDGA2, BRICD5, CACNA1S, SMIM20, NTRK2, ZSCAN12, FJX1, CACNA2D1, TSHB, FAM91A1, MYH3, OR52B2, CRLS1, NR2E1,
NINJ2, SLC25A38, MED11, SLC26A5, EZH2, EPPIN, ZNF595, ABT1, PCDHA9, ACOT9, RTN4, CACNG8, NEU2, GLIPR2, MPHOSPH9, GADD45G, SLC17A5, SLC43A3, FPR2, VWC2L, SLA, NAA25, GTPBP2, POLR2F, C11orf52,
FHL2, SERPINA5, BPIFB6, SENP1, NEUROG3, ALG10, CABP2, PPP1R21, AKAP14, ZIC3, VCL, KRT6B, GABRR1, MBOAT1, SSUH2, GZMA, CHSY1, VAMP2, EID2B, MN1, INTS14, PGM5, B4GALT2, FOSL2, NDC80,
JAKMIP2, MARS2, PTPRJ, SPRED3, FLJ22184, RAD17, B3GNT3, TRIM42, TFPI2, CASK, H3C15, ARF1, CYP4F2, FAM229B, INTS10, SCFD2, SYT6, SORCS2, CCND2, GLTPD2, ZBTB34, CHD9, FAM171A1, USP2, IRAG2,
NAV1, EFCAB6, OR6B1, CCDC9B, MEIOC, KRTAP15-1, KLK9, KEL, SLAIN2, PARP3, GRIA2, SLITRK1, PRMT6, SYT17, CIMIP5, BCDIN3D, GNGT1, LRRTM4, ZNF287, GLOD5, ELP4, KISS1, CHST1, CAMK1, MGAT4C,
ACYP1, DCX, CRX, TMEM151A, TSHR, SCGB3A2, NIF3L1, NMT2, OC90, SULT6B1, CSTF2T, LCN10, CNGB3, LMNB1, FAM163B, PCDHA5, VWDE, BPIFB4, CHRNA2, ACVR2B, LTBP1, MED13L, WDR25, POLK, LDLRAD4,
AP3S1, SLFN5, S100G, GARIN5B, FIGLA, MMP17, RIPK2, COL4A4, OR56A3, ARSB, CYTH4, INTS2, CCDC80, PLIN1, GXYLT2, OTOA, NRL, HPSE, ACOT4, BRK1, PNLIPRP1, ATP8A1, SLC2A8, WNT7B, PBK,
NDST3, SFRP4, TGM6, NOTO, ZNF592, CNTLN, CYP27B1, GPR142, SLC60A1, RFC2, ICAM2, SLC35F2, INHBA, CNDP1, ZDHHC24, CNR1, GHDC, CHAC2, RBM11, TNNT2, HAS2, SYNJ2, ALPK2, CTSE, SLC22A16,
GPC2, SCHIP1, METTL27, C4orf36, HERC4, TMC2, NEK8, ZFYVE21, IRGM, MED22, CAPS2, OCIAD2, CCDC157, MAP3K10, C1orf146, NEGR1, KCNK4, TEX46, OR2V2, JPT1, MYO15A, LMCD1, PRR15L, FBLN2, SPEG,
ABCG8, G6PC2, SPNS3, CENPE, RAB32, OR56A4, SNAPC5, FAM185A, CENPB, ADGRL3, PRSS27, SLC7A7, TRIM60, LRP2, SIDT1, RAPSN, AIMP1, OR1Q1, LTBR, HES1, CPVL, STXBP3, SIRT4, KLHL14, TECRL,
SOX4, KCNK6, FAM120C, PRPSAP1, ZP3, PTP4A3, DPY19L1, NFIA, CMTM2, MSL3, ZFP62, OPCML, NCCRP1, CAPG, DNAJC5G, IRF2BPL, PIERCE2, OR4K5, BRINP3, ALAS2, SLC9A9, TFAP2E, GBP5, USP12, TADA3,
CELSR2, PCNP, MCM2, ADAMTS7, PCDHA3, OR10V1, DCUN1D4, GNA14, COQ10B, MAS1, STXBP4, MDH1B, SNCA, MCU, ATP2B4, ABCC8, SORCS3, KDELR1, MFSD2B, TRIM6, BST1, TNFSF15, DUSP22, TAS2R10, PRKCA,
NUP155, TRIM45, ESR2, CNTN5, CSN3, CDK4, PLK2, PID1, USP13, ZNF471, SLC16A12, CLIC1, CLCF1, GRK4, TBC1D23, CGRRF1, ZWILCH, GORAB, ZNF286A, MRGPRX1, ARSA, PLEK, PCDHA4, ANGPTL4, DUSP6,
CDK2AP2, SIM2, CES5A, UXT, PRDM4, FAM217B, PMS2, DLC1, NEK7, KIF20A, LAMA3, EHF, ASB12, C8A, DACT1, SNTG2, TEPSIN, GP6, BPIFA2, RAB2B, TBPL1, PTPN2, KRT5, PTGES, ST3GAL1,
TMEM179B, MTFP1, ROMO1, CASP3, NXPH2, DSC2, SLC22A14, PPFIBP1, SH3RF1, TXK, NLRP9, BEND7, BTG2, FNDC7, VIP, ANKEF1, PTPRS, CDC40, PRRT4, TSPAN31, DNAJB5, CRNKL1, ZFYVE1, C19orf67, HAO1,
DPP4, IGSF21, TMEM181, OR6K2, PRAP1, GCDH, RAP2B, HSF5, TSPAN13, PAM, CORT, STX11, SLC6A19, CACNG3, HK3, PRSS23, CTNNA3, PLPPR5, SIRPB1, GNG4, TPR, TOP1, PAN3, WASF1, PMEPA1,
MELK, TM9SF2, DHRS4, SERPINB2, MARVELD2, PPIL4, DNM1, HTR7, GRAMD1B, CLEC10A, PRP4K, HACD2, AMBP, SULT2B1, CACNA1E, TNFSF8, RNF126, SPIC, PHF21B, RAB44, NHP2, KDM5B, ZNF800, SLC22A1, BHMT2,
RASA2, NLRC5, RFTN1, TNFRSF8, CTNND2, SLC12A4, PNP, HS3ST2, MEF2D, PPP3CB, C11orf91, HNMT, FRMD6, MKRN2OS, RGS14, PIN1, SUCLG2, SLC1A1, CASP16P, GPRC5A, GSE1, TMEM94, TP53I13, TMEM131L, TRAPPC3L,
PRPS1L1, HARS2, CERS3, H2AC25, NTN3, NFYA, ACOT1, LBR, ZNF146, TCTN3, OVCH2, NUP133, CNPY3, MED9, AADACL4, CHUK, CCDC32, CCNYL1, ITGAV, TLK1, PER1, PRKCE, SLC22A2, SYNGAP1, OR2T6,
SELP, FLVCR1, NEDD1, LIPT1, INS, DOK7, NELL2, CFAP90, SLPI, CYCS, LY96, SLC16A8, TOMM40, GPR132, CDKN2A, TOP2A, HOXC8, LSM11, USP42, CSF2RA, GPRIN1, E2F7, DEPDC1B, LRRC71, SPACA3,
ZNF322, RBM22, PRSS16, FOXA3, ZNRF2, UMPS, UBQLN4, TAS2R31, NTM, TNFSF4, CEACAM19, PIP4K2C, CARNMT1, KRT36, UBN1, DSCAML1, FGF16, MCM3AP, FAM135B, HDDC2, DUSP14, SNX10, PKP1, RNF223, OXSM,
BCL6, ARSI, PLEKHA1, GPR156, SELENOV, LUC7L3, SMARCAD1, TWIST2, ALDH3B1, KHDRBS1, LEP, IFT140, OR7C1, CTBS, TAS1R3, NR2F1, TREM1, GATA1, CETN2, SAP18, CD40LG, RASGEF1B, BBIP1, ZMYND11, GEMIN6,
RBPJL, TSC2, PLAC8L1, ADCK1, SH3BP4, INCA1, REM2, MALL, AP1M2, SYN1, EXOC7, RAC2, RIMS4, ATP6V1D, NDNF, HFM1, IFITM5, KCNJ2, SLC30A10, RPS6KA4, CLDN12, RAB40B, CCNA2, SLC35F4, MCL1,
PSAPL1, HEXD, GDF2, METTL24, ZMYM2, HS3ST1, ABCA12, ALKBH4, FZD6, NEIL2, VIPR2, RINT1, PPEF2, IL20RB, UGT2B17, POLR3B, ANKRD60, CNIH2, GOLGA7B, PIERCE1, SPATA22, GPR3, PREX1, VGLL2, NOX3,
DLG3, DEUP1, POLR1F, CCDC185, PRSS12, UBQLN3, ASAP2, PLCXD3, C1QTNF7, SAG, AKAP1, TRPC4, SDHAF2, SPMIP9, RAB5IF, CD2BP2, PBX3, DNMBP, ACR, GKN2, METTL5, FANCB, SPATA2L, SLC25A41, PDSS2,
PTGR1, SPATA13, C11orf58, SP8, DMRTA1, AMN, BACH2, CHMP6, CDCA2, MSX2, TYROBP, STMN1, LIPG, NUP188, KIF26A, PTGER2, ADORA2B, ZEB2, DUSP2, TBX6, THBS4, ZNF43, TGFBR2, DPEP2, USHBP1,
CXCR4, GALNT7, MMP21, PTPDC1, HNRNPR, BTRC, KDM6B, TMPRSS15, BMP1, YBX1, RBM26, PHF6, AMPD1, PCP4, GPR26, OTOS, FOSB, ACTR5, PPP1R14B, OR7A17, FILIP1, FTMT, BACE2, IGFBP4, GGPS1,
TCP11X2, TBR1, DHRS3, TOPORS, MYO3A, ATP23, IDO2, AKAP6, GINS1, SLC35F5, DMXL2, CMC1, LY6G5C, HERPUD2, TMEM40, SHROOM4, CLMP, NXPE4, SCML4, NETO1, MEGF6, SCEL, CD70, LYZL4, ART5,
ASIC5, CALCRL, SUMO2, GPATCH1, PSRC1, KCNH7, ACTL6A, ERI1, TIPE1, BRAP, SCAP, SCAMP5, MTPAP, MEI4, TRIP13, DNAL1, PLEKHA2, SCGB1A1, COQ8A, HEPACAM2, ITGA1, CDK11A, AP4E1, UBQLNL, SGK1,
PRKCG, PAK6, RAB11B, GSDMA, IMP4, KLHDC1, KCTD13, LIMCH1, GNAI1, NEUROG2, CLVS1, ZNF513, SNRPB2, LRRC26, ADGRB1, OR4K1, PIP5K1B, DLGAP2, ZSCAN21, FCHO2, TOP2B, HSPBAP1, BOLL, CCN1, CACNA1D,
KLF13, TTC9B, RBPMS, FOS, SRR, LRP5, OVOS2P, SEC14L3, BUB1B, PTPN21, CDK13, KCNF1, RNF216, GIPC2, TEX35, POLR3D, CRY1, NMB, ZNF780B, HCN3, MMP1, LIG4, HOMER2, CAP1, GPR152,
ASB10, FBXO17, SHOC2, HUS1B, ST8SIA5, TP63, FRY, SLFN12L, LPAR6, TAF15, CCDC154, TCP1, GLI2, CYP21A2, ARF5, SIRPA, EGR4, CASC3, YTHDC1, MS4A2, CCDC88A, WSCD2, FXYD5, CCNY, TEX55,
RAB11A, TMEM231, AZI2, ZNF771, ANKS1A, ARPC3, SLC12A7, DIO2, TSLIG3B, DHRS9, GARRE1, ADGRL1, NAA15, LRIF1, TNNC1, SGTB, ANKRD1, SLC35F1, C19orf38, BFSP1, TFF1, RBM18, SAMD4B, WDR47, KIF16B,
CDK8, DEDD, WWC1, EIF4A1, BRAF, RAB11FIP2, ETF1, LOC102723899

Low expression (608):
RPUSD4, SPATC1, ADPGK, NOP53, ZNF35, SPTA1, TP53RK, BPIFC, SUOX, DUSP13B, LOX, AS3MT, C4orf50, REM1, MCUR1, CSTA, MYOF, APCS, MORN2, POU2AF3, TBC1D7, TSHZ2, ZFHX3, CFB, ORC3,
PHF7, PCNX3, RHBDD1, ATP4A, PYGM, ERCC6L, PARP4, OR4M1, CCDC68, DRAM2, CPTP, RGN, LETMD1, LTF, RHOD, NPBWR1, PPARG, RETSAT, CASQ1, CCL4, MEGF11, BLMH, GLP1R, SRPRA, CIAO1,
GSDMD, TNFSF14, GABRQ, EFEMP2, SPATA4, TNS2, SMCO1, HAND1, LAT, FLNB, PALS1, MPP4, NYNRIN, FSHB, RNF213, YIF1A, RBPMS2, TREML1, DGKQ, NME4, AXDND1, TXLNG, DPY19L4, BMP15, DIP2C,
PLAAT3, RPRD2, HCRTR1, XIRP1, ETNPPL, MSL1, RCAN3, CLCN5, POU2F1, FOXL1, SMG6, TMEM45B, RNF19B, PPOX, STAP2, SLAMF6, TSLIG1, SNAP29, TMEM208, CREB3L1, FBLN1, TYRP1, NXN, B3GALT5, WNT16,
EPB42, GRK1, FSIP1, NHS, IGFALS, F2R, PRODH2, OR51S1, RXYLT1, PCDHGB7, TMCO1, CENPU, NMUR2, IL7R, TRIM29, PRSS42P, RGCC, CSTB, LAMB2, CLIC6, MRAP2, TRMT112, PRR5, OR51A7, TAF13,
LMF1, LAMTOR2, PEX16, INO80D, METTL21C, OR13D1, RASSF6, REC8, TIMM17B, ZNF665, TSPAN6, ABHD15, SHARPIN, CGNL1, CCND3, COL1A1, SAMD4A, RPP40, DRAM1, MAFG, HDHD3, STAT1, FRAT2, DBP, MYC,
GPR108, LTBP3, FASN, ETS1, MPI, FMO4, LMNTD2, KXD1, VMO1, WFIKKN2, CFAP157, C10orf88, FGGY, MBLAC2, SFXN4, SPR, PRKD1, RAB38, COL5A3, PRELP, IFNGR1, PRPS2, C5AR1, KCNMB2, ASTL,
AP5S1, LRPPRC, UBE2L6, TEAD1, CYSLTR1, SLC9A4, SPAG4, PAM16, AGMAT, IFNG, ZNF420, CREBRF, SLC1A6, BRD10, PSTK, C2CD2, TYW5, COA4, SEH1L, SMO, SLC38A12, SCO1, WHRN, UMODL1, M6PR,
POMGNT2, UGT1A4, IFT46, NODAL, IL17F, GPHN, ENPP5, GALNT1, SPINK8, VAT1L, KCNJ16, MOCOS, CIB2, L3MBTL3, WASHC3, COG5, PAGR1, PGPEP1L, NCR1, NDST2, SDSL, RPAP1, GGCT, ZNF334, IRAG1,
TARS1, KHSRP, TRIM28, HOXD8, EMC10, HSPA4L, BBS2, MAP3K8, ITPRID1, GPSM3, COL9A2, NRBP1, MRPL9, ANKRD55, TMEM95, CAV1, MIF, ZNF521, MPHOSPH6, AMPD2, HOXC4, GRSF1, PLIN5, CHLSN, GRIN2D,
SNX27, EPCIP, MAB21L1, DYDC2, MRPL47, SPMAP2L, PRR23A, SMTNL2, ENTPD3, FANCC, TRAF2, ITIH2, MARCHF2, RHOJ, LRRCC1, OLIG3, MUSTN1, IL1R1, ALDOC, LY6G5B, MAOB, FBXW8, CCDC54, PIGP, PRICKLE3,
GALE, SLC41A3, PTH1R, PIK3C2G, SERPINI2, MAGEE2, E2F2, FN1, DCXR, IMPG1, GSTM4, ALDH18A1, SLC5A9, HES7, IL2RA, GRTP1, SEMA3B, SPAST, SPO11, COL15A1, SMIM1, ZNHIT6, POLM, TAAR2, LIPT2,
TONSL, NIM1K, ADGRG7, LRFN5, COMMD8, ETFRF1, ZFYVE19, NOTCH4, CYP4A22, JAG2, SRGAP1, PYGB, CD3G, A1BG, CPED1, CTSC, APEH, RASAL3, CFAP276, NLRC4, TMEM43, PIP5KL1, FBXL17, ATL3, PRRG4,
TAFAZZIN, GNL3, PDIA4, SNX12, OR1S1, FOLR1, ST8SIA4, RNF115, ZNF519, FUNDC1, PDIK1L, SRXN1, CCDC92, PKD2L1, DBX1, PPM1B, LPXN, IRX1, BTD, ELMOD3, AKR7A2, SERPINB12, MLXIPL, ECI2, IL6ST,
TSC22D4, USPL1, RCL1, DMC1, TMEM17, FAM174A, TTLL8, RSAD2, ADAMTSL2, PHOX2B, PCDHB16, DPEP3, OR51I1, PLG, CLDND1, ARID5B, ENKD1, LRRC39, SPINT4, SNX31, BOC, GTF3C2, C4orf33, CARD19, SCARF1,
ABL1, GPLD1, NDUFV2, SDC2, PGD, ATP7B, HSPB8, NDUFS8, UCP3, PTX3, SERPIND1, EPPIN-WFDC6, MOB3A, NKG7, CCDC15, CWC22, CRYBG2, PROX2, SLC35G2, NT5M, TMEM266, G6PC3, SCNN1G, POU2AF1, KIFC3,
RASSF7, EPHB4, FBXO36, INPP5F, CWF19L2, CIB3, ELOVL5, ATMIN, HPN, ZC3H12C, PPM1M, TTC21A, BOD1L1, SMIM12, SLC39A8, COL14A1, AGTR2, MRPL35, HEATR6, ITK, CCDC61, COMMD5, GHSR, CYB5R2, FOXB1,
CYP24A1, SEPTIN3, SPG7, KANK4, AKR1B1, ADAMTSL4, CCDC90B, PAPPA2, MAMSTR, PRR32, YARS1, RSU1, EVA1B, CFAP74, EPHA8, H2AZ2, STIL, MMAA, PXYLP1, PCOLCE, ALDH1A1, SPINT2, HTR4, ANKRD33, DCN,
IL33, GNPAT, TIMM10B, F3, BLOC1S1, ARHGEF40, ZNF566, GLB1L2, LKAAEAR1, CD86, ECEL1, CEACAM1, NDUFAF5, LIM2, SNX14, CARMIL3, PNPLA2, HSPB7, RBP1, GSC, WWP2, PTPRCAP, SYT8, FAM149A, TTI2,
ZNF559-ZNF177, ACY1, FAM120B, NEK4, NKRF, TEKT5, MRPL10, CDH3, GJD4, GABRA6, FCGRT, QPRT, OR11H6, FAM227A, CTSB, FOXO4, SLC4A2, CCAR2, FBXL13, NAT9, STYK1, SLC35E4, FBN2, AXL, STK35,
SLC35E3, LAPTM4A, ERCC5, ITGAE, ZNF473, LRIG1, SZT2, MAP3K20, RERE, CENPQ, CUBN, ISCA2, PYCR3, CEP15, ATP13A4, ADGRG4, ACTN2, CFAP221, CLEC4F, TYSND1, TMEM154, NEFH, RPGRIP1, RABEP2, KPLCE,
TBC1D2B, CA5A, CCT8L2, MSGN1, SNCG, MRPL43, SFT2D2, MAVS, ITIH5, VWF, LGALS2, TMCC2, HIGD1C, TMC7, TCF20, NXPE2, CEP164, PRKRA, ELOVL2, LY75, AVPR2, NDUFB2, DENND4B, PARD6G, CDC14B,
UBXN7, SLC13A3, PGM1, RBM47, OFD1, DUS4L, WDR73, CAPRIN1, C12orf57, COPS9, LRRC69, CHPF, HPX, TMEM258, MAFK, FANCM, STAT5A, CYP26A1, NDUFB5, OR5A1, JAK3, KICS2, MAD2L1BP, CCDC63, FAIM,
DNASE1L1, KDM2A, TEDDM1, CASKIN1, CTXN2, ODF1, IDO1, CRYBG3, LAMP1, PPIP5K2, MASTL, TNC, NDUFV3, NMU, OR11L1, TIMM8B, NID2, PDC, BATF3, NSMAF, CABLES1, MRPL17, PHYKPL, VAX2, EMB,
DYNLT5, IQCF5, SLC18A1, BLOC1S5, GSTO2, MS4A5, GPT2, IZUMO3
